Organism: Homo sapiens
Source: Probes & Drugs

Targets (4):
- JAK1 (Janus kinase 1): inhibitor; biochemical pActivity 8.26
- JAK2 (Janus kinase 2): inhibitor; biochemical pActivity 8.82
- JAK3 (Janus kinase 3): inhibitor; biochemical pActivity 8.46; cellular pActivity 8.46
- TYK2 (tyrosine kinase 2): inhibitor; biochemical pActivity 6.89

Compound: LASW1393
